MSANTD3 (Myb/SANT DNA binding domain containing 3)
Homo sapiens, ChEA3 tissue library, pancreas

Content: genes co-expressed with the factor in samples of this tissue

Co-expressed genes (300):
VAMP7, USP12, MTPN, RAB32, LRRC8B, PTP4A2, PIK3CB, PPP3R1, KCMF1, AKIRIN2, LSM14A, SENP1, CEP20, ANKRD28, STEAP1B, RRAGC, BMP6, MOB1A, RMC1, CDK2AP1, RNF38, SIRT1, PDCD2, LRRFIP2, UBE2G1,
RNF11, RAP1B, CSGALNACT2, PANX1, VRK2, ZBTB24, MCUR1, VAMP3, MPP1, DHX32, PDCD10, PCNP, SLAIN2, DIMT1, TTC27, SEPTIN7, RFLNB, PAIP2, RBM3, UBE2J1, SIAH2, LIN54, TBC1D15, SMIM3, NOL10,
URI1, DNAJB6, ABRAXAS2, NAP1L1, SNX3, ANO6, MTRF1L, CORO1C, GNG11, SMNDC1, BNIP2, NXT2, OSBPL11, JAM3, UIMC1, EIF5A2, UXS1, MTMR12, EIF3J, ABCC4, TP53BP2, MCTP1, DYNC1LI1, DCLRE1A, USP31,
ATE1, MTMR2, RAB31, CDK17, ASAP1, CDC42SE2, CAPN11, HBQ1, CFAP58, PLAAT1, LUC7L2, YPEL5, RPF1, LTV1, CASP3, MSL2, QKI, DAZAP2, ZNF569, RP11-673C5.1, CEP70, RP2, LRRC8C, THAP12, AC093616.4,
CUL1, UBA2, PCGF6, BCL7B, INPP5A, TCP1, OSTM1, KCTD20, UBQLN1, ELK3, ZBTB14, ALAS1, NAA50, KBTBD2, FBXO45, LIMS1, SAXO6, VCF1, MAP1LC3B, POLE3, CLTA, ZNF256, WDR44, PHF7, RWDD4,
SLBP, TLK1, AAGAB, ATG5, CNST, CDV3, POLR1E, NT5C3A, SGMS1, YKT6, PIP4P2, PCGF5, TBK1, KRR1, ZUP1, ATG3, BIRC2, ARMC8, FYTTD1, C18ORF21, RBM22, NUP153, LARP4, GDE1, EIF2AK1,
FHIP2A, WTAP, ZNF804A, ADNP2, OPA1, DCUN1D1, GLA, ECHDC1, MTM1, PPM1B, NT5M, HNRNPM, PRIMPOL, ARMC1, GMPR, BLTP3B, EID2, C10orf88, SNAP23, ETF1, PPP1R14A, RAB6A, NUS1, PNO1, AP4E1,
ADPRH, TRMT6, ZNF143, TAF5L, BCAP29, UBAP1, DNM3, CCDC50, RANBP9, SSX2IP, VDAC2, SHLD2, SCYL2, CD68, IPMK, NRDC, TRPC6, POC5, TTC33, KATNA1, MEMO1, KIAA1586, ANKRD18DP, PPP6C, SNAP29,
BZW1P2, RIT1, BCCIP, DDX21, AL022067.1, EIF3K, UTP18, KLHL5, ZNF267, SH2B3, CRY1, STOM, CDYL, HUS1, MMD, HERPUD2, ZCCHC17, SRFBP1, CDC14A, XK, EMC3, UBE2R2, PGRMC1, RP11-611O2.3, WDR26,
SBDSP1, FASTKD5, PRKAG2, GNA13, DNAJC8, SH3GLB1, ITGB3, OSGIN2, INTS12, CCT6A, ABI1, ZNF367, YWHAZ, METAP2, MBNL1, RGS10, RAD18, NRF1, DENND5A, KIF2A, PLEKHA8P1, CLEC2L, HMGB3P24, RNF138, MIMS1,
LZIC, UBE2Q2, TMEM9B, UBE2FP1, WAPL, POLR3G, AMD1, COPS2, ANKRD40, TP53TG3B, BBOF1, NUP98, ARL8B, CDKN2AIP, EIF4G2, NUP54, RAB6B, MYL12A, GTF2H1, AMMECR1L, SH3BGRL2, MED12L, FBL, ZCCHC2, NCOA4,
NRIP3, GP1BA, LGALSL, TREML3P, UBE2D2, PRKAR2B, HAT1, CLPX, GNA12, OST4, TREML1, KPNA1, SHOC2, RPA1, TSPAN33, FSIP1, DSTN, RP3-370M22.8, TMEM158, RHOA, ST7, HMGN4, ARL13B, APLF, GP9
